Organism: Homo sapiens
Source: Human Phenotype Ontology gene annotations

Genes with this phenotype in their diseases (24):
- CPT1A (carnitine palmitoyltransferase 1A): carnitine palmitoyl transferase 1A deficiency (OMIM:255120)
- ACTA2 (actin alpha 2, smooth muscle): Familial thoracic aortic aneurysm and aortic dissection (ORPHA:91387, occasional)
- TGFBR2 (transforming growth factor beta receptor 2): Familial thoracic aortic aneurysm and aortic dissection (ORPHA:91387, occasional)
- TGFBR1 (transforming growth factor beta receptor 1): Familial thoracic aortic aneurysm and aortic dissection (ORPHA:91387, occasional)
- HEY2 (hes related family bHLH transcription factor with YRPW motif 2): Familial thoracic aortic aneurysm and aortic dissection (ORPHA:91387, occasional)
- LOX (lysyl oxidase): Familial thoracic aortic aneurysm and aortic dissection (ORPHA:91387, occasional)
- PAH (phenylalanine hydroxylase): phenylketonuria (OMIM:261600)
- FOXE3 (forkhead box E3): Familial thoracic aortic aneurysm and aortic dissection (ORPHA:91387, occasional)
- ELN (elastin): Familial thoracic aortic aneurysm and aortic dissection (ORPHA:91387, occasional)
- TGFB3 (transforming growth factor beta 3): Familial thoracic aortic aneurysm and aortic dissection (ORPHA:91387, occasional)
- SMAD3 (SMAD family member 3): Familial thoracic aortic aneurysm and aortic dissection (ORPHA:91387, occasional)
- TGFB2 (transforming growth factor beta 2): Familial thoracic aortic aneurysm and aortic dissection (ORPHA:91387, occasional)
- THSD4 (thrombospondin type 1 domain containing 4): Familial thoracic aortic aneurysm and aortic dissection (ORPHA:91387, occasional)
- SLC35A2 (solute carrier family 35 member A2): SLC35A2-CDG (ORPHA:356961, occasional)
- SMAD4 (SMAD family member 4): Familial thoracic aortic aneurysm and aortic dissection (ORPHA:91387, occasional)
- EFEMP2 (EGF-like fibulin extracellular matrix protein 2): Familial thoracic aortic aneurysm and aortic dissection (ORPHA:91387, occasional)
- MYLK (myosin light chain kinase): Familial thoracic aortic aneurysm and aortic dissection (ORPHA:91387, occasional)
- MYH11 (myosin heavy chain 11): Familial thoracic aortic aneurysm and aortic dissection (ORPHA:91387, occasional)
- FBN1 (fibrillin 1): Familial thoracic aortic aneurysm and aortic dissection (ORPHA:91387, occasional)
- PRKG1 (protein kinase cGMP-dependent 1): Familial thoracic aortic aneurysm and aortic dissection (ORPHA:91387, occasional)
- MAT2A (methionine adenosyltransferase 2A): Familial thoracic aortic aneurysm and aortic dissection (ORPHA:91387, occasional)
- HADHA (hydroxyacyl-CoA dehydrogenase trifunctional multienzyme complex subunit alpha): mitochondrial trifunctional protein deficiency 1 (OMIM:609015)
- MFAP5 (microfibril associated protein 5): Familial thoracic aortic aneurysm and aortic dissection (ORPHA:91387, occasional)
- SMAD2 (SMAD family member 2): Familial thoracic aortic aneurysm and aortic dissection (ORPHA:91387, occasional)

Further genes annotated to more specific terms (163):
ABCB11, ABCB4, ABCC6, ABCC8, ADGRG6, ANXA5, ARNT2, ASH1L, ATP8B1, BRWD1, CCDC39, CCDC40, CCNO, CD46, CDON, CFAP221, CFAP298, CFAP300, CFAP74, CFH, CFI, CLCNKB, CLXN, COL2A1, CORIN,
CRB2, CRIPTO, CTRC, CYP11A1, CYP11B1, CYP11B2, CYP19A1, DAW1, DHPS, DISP1, DLL1, DNAAF1, DNAAF11, DNAAF19, DNAAF2, DNAAF3, DNAAF4, DNAAF5, DNAAF6, DNAH1, DNAH11, DNAH5, DNAH7, DNAH9, DNAI1,
DNAI2, DNAJB13, DNAL1, DRC1, DRC2, DRC4, DUOX2, DUOXA2, ENPP1, EP300, F12, F13A1, F13B, F2, F5, FCGR3B, FDXR, FGF8, FGFR1, FOXH1, FOXJ1, FUZ, GAS1, GAS2L2, GDF15,
GJA1, GLI2, HBA1, HBA2, HELLPAR, HESX1, HNF1A, HTR1A, HYDIN, HYMAI, IARS1, INTS11, IRF6, ITGA6, ITGB4, IYD, KCNJ11, LBR, LHX3, LHX4, LMNA, LRRC56, MCIDAS, MME, MSX1,
MTHFR, MYT1L, NAA10, NECTIN1, NEK10, NKX2-5, NME5, NME8, NODAL, NR1H4, NR3C2, OCRL, ODAD1, ODAD2, ODAD3, ODAD4, OFD1, OTX2, PLAGL1, PLEC, POR, POU1F1, PPARG, PROKR2, PROP1,
PTCH1, RNF13, RPGR, RSPH1, RSPH3, RSPH4A, RSPH9, SERPINC1, SHH, SIX3, SLC12A3, SLC25A20, SLC5A5, SOX2, SOX3, SPAG1, SPEF2, SPINK1, SPTBN1, STK36, STOX1, SUFU, SYCP3, TAF11, TG,
TGIF1, TOP6BL, TP63, TPO, TRHR, TSHB, TSHR, TTC12, VANGL1, VANGL2, ZFP57, ZIC2, ZMYND10

Phenotype: Pregnancy history
Medical history of maternal diseases, exposures, or other relevant findings during the pregnancy of which the index person was the product.
Identifier: HP:0002686
Synonyms: Prenatal maternal abnormality
Parent terms: is a Past medical history
Child terms with annotated genes: Maternal virilization in pregnancy (2); Maternal diabetes (44); Abnormal maternal serum screening (9); Maternal autoimmune disease (14); Hyperemesis gravidarum (2); Maternal fever in pregnancy (2); Pregnancy exposure (7); Ectopic pregnancy (53); Toxemia of pregnancy (27); Maternal hyperphenylalaninemia (1); Recurrent spontaneous abortion (12)
